Phenotype: loss of viability at high temperature
Species: Schizosaccharomyces pombe
Database: PomBase single-locus phenotype annotations
Description: A cell population phenotype in which a smaller than normal proportion of cells in the population remains viable when cells are grown at a temperature higher than standard.
Identifier: FYPO:0001387
Synonyms: decreased viability at high temperature; loss of cell population viability at high temperature; reduced viability at high temperature
Parent terms: is a abnormal phenotype; is a cell population viability

Genes whose perturbation gives this phenotype (84):
- ppc1 (phosphopantothenate-cysteine ligase): ppc1-537 (amino_acid_mutation, Not assayed or wild type, cell growth assay) PMID:23091701; ppc1-88 (amino_acid_mutation, Not assayed or wild type, cell growth assay) PMID:23091701
- spp1 (DNA primase catalytic subunit Spp1): spp1-14 (unknown, Not assayed or wild type, cell growth assay) PMID:11160827; spp1-4 (unknown, Not assayed or wild type, cell growth assay) PMID:11160827; spp1-21 (unknown, Not assayed or wild type, cell growth assay) PMID:11160827
- prp2 (U2 small nuclear RNA auxiliary factor small subunit, U2AF-59): mis11-453 (amino_acid_mutation, Not assayed or wild type, cell growth assay) PMID:10923022; prp2-C387Y (amino_acid_mutation, Not assayed or wild type, cell growth assay) PMID:10923022
- cdc10 (DNA-binding transcription factor, MBF transcription factor complex subunit Cdc10): cdc10-129 (amino_acid_mutation, Not assayed or wild type, cell growth assay) PMID:21118960
- vgl1 (vigilin): vgl1delta (deletion, cell growth assay) PMID:20547592
- cdc13 (G2/M B-type cyclin Cdc13): cdc13-563 (amino_acid_mutation, Not assayed or wild type, microscopy) PMID:33683349
- drc1 (DNA replication preinitiation complex assembly protein): drc1-2 (unknown, microscopy) PMID:11937031; drc1-1 (unknown, microscopy) PMID:11937031
- mts4 (proteasome regulatory particle base subunit RPN1): mts4-1 (unknown, Not assayed or wild type, cell growth assay) PMID:23209828
- rfc3 (DNA replication factor C complex subunit Rfc3): rfc3-1 (amino_acid_mutation, Not assayed or wild type, cell growth assay) PMID:10588638; rfc3-1 (amino_acid_mutation, Not assayed or wild type, cell growth assay) PMID:26368543
- pre4 (proteasome core particle subunit beta 7): mts9-1 (unknown, Not assayed or wild type, cell growth assay) PMID:23209828
- cut11 (spindle pole body docking protein Cut11): cut11-6 (amino_acid_mutation, Not assayed or wild type, cell growth assay) PMID:25103238
- rpn12 (proteasome regulatory particle lid subunit RPN12): mts3-1 (unknown, Not assayed or wild type, cell growth assay) PMID:23209828
- pim1 (RCC1 family Ran GEF): pim1-46 (unknown, Not assayed or wild type, cell growth assay) PMID:8387358
- cdc18 (MCM loader): cdc18-K46 (unknown, Not assayed or wild type, cell growth assay) PMID:7700230; cdc18-K46 (unknown, Not assayed or wild type, Flow cytometry data) PMID:10589835
- sfh1 (RSC complex subunit Sfh1): sfh1-7 (amino_acid_mutation, Not assayed or wild type, cell growth assay) PMID:30155942; sfh1-13 (amino_acid_mutation, Not assayed or wild type, cell growth assay) PMID:30155942; sfh1-12 (amino_acid_mutation, Not assayed or wild type, cell growth assay) PMID:30155942
- btn1 (battenin CLN3 family protein): btn1delta (deletion, cell growth assay) PMID:18346214
- prp1 (U4/U6-U5 snRNP complex subunit Prp1): prp1-4 (amino_acid_mutation, Not assayed or wild type, cell growth assay) PMID:27350684
- rpn9 (19S proteasome regulatory subunit Rpn9): mts1-1 (unknown, Not assayed or wild type, cell growth assay) PMID:23209828
- pct1 (RNA 5'-triphosphatase): pct1-Ndelta50 (partial_amino_acid_deletion, Not assayed or wild type, cell growth assay) PMID:12788946
- lsd1 (histone demethylase SWIRM1): lsd1-ao (amino_acid_mutation, Not assayed or wild type, cell growth assay) PMID:17371846
- eso1 (mitotic cohesin N-acetyltransferase/DNA polymerase eta Eso1 fusion protein): eso1-G799D (amino_acid_mutation, Not assayed or wild type, microscopy) PMID:10779336
- hsk1 (Dbf4(Dfp1)-dependent protein kinase Hsk1): hsk1-89 (amino_acid_mutation, Not assayed or wild type, cell growth assay) PMID:22024164
- cnx1 (calnexin Cnx1): cnx1-mini (partial_amino_acid_deletion, Not assayed or wild type, cell growth assay) PMID:17230581; cnx1-ss14 (partial_amino_acid_deletion, Not assayed or wild type, cell growth assay) PMID:17230581; cnx1-smini (partial_amino_acid_deletion, Not assayed or wild type, cell growth assay) PMID:17230581; 1 more
- spp2 (DNA primase large subunit Spp2): spp2-9 (unknown, Not assayed or wild type, cell growth assay) PMID:11027257; spp2-8 (unknown, Not assayed or wild type, cell growth assay) PMID:11027257
- mzt1 (putative mitotic spindle organizing protein Mzt1): mzt1-T27W (amino_acid_mutation, Not assayed or wild type, cell growth assay) PMID:27053664
- win1 (MAP kinase kinase kinase Win1): win1-1 (unknown, Not assayed or wild type, cell growth assay) PMID:9450957
- mcm2 (MCM DNA helicase complex subunit Mcm2): cdc19-P1 (amino_acid_mutation, Not assayed or wild type, cell growth assay) PMID:9914167
- rpn11 (proteasome regulatory particle lid subunit RPN11): mts5-1 (unknown, Not assayed or wild type, cell growth assay) PMID:23209828
- cdc17 (ATP-dependent DNA replication ligase Cdc17): cdc17-K42 (amino_acid_mutation, Not assayed or wild type, cell growth assay) PMID:1594599
- cnp20 (centromere receptor protein cnp20): cnp20-9 (amino_acid_mutation, Not assayed or wild type, cell growth assay) PMID:34810257
- cdc42 (Rho family GTPase Cdc42): cdc42-i1-A210G (nucleotide_mutation, Knockdown, cell growth assay) PMID:41855172; cdc42+ (wild_type, Knockdown, microscopy) PMID:41855172; cdc42-i2-A701G (nucleotide_mutation, Knockdown, cell growth assay) PMID:41855172; 2 more
- rhn1 (RNA polymerase II transcription termination factor): rhn1delta (deletion, cell growth assay) PMID:33711009
- nuc1 (DNA-directed RNA polymerase I core subunit Nuc1): nuc1-632 (unknown, Not assayed or wild type, cell growth assay) PMID:2537310
- act1 (actin): cps8-188 (amino_acid_mutation, Not assayed or wild type, cell growth assay) PMID:8292390
- orc5 (origin recognition complex subunit Orc5): orc5-H37 (amino_acid_mutation, Not assayed or wild type, cell growth assay) PMID:18414064; orc5-H19 (amino_acid_mutation, Not assayed or wild type, cell growth assay) PMID:18414064
- snf21 (RSC-type complex ATPase Snf21): snf21-36 (amino_acid_mutation, Not assayed or wild type, cell growth assay) PMID:19168987
- end4 (clathrin adaptor End4): end4delta (deletion, cell growth assay) PMID:15827087
- pup1 (proteasome core particle subunit beta 2): mts6-1 (unknown, Not assayed or wild type, cell growth assay) PMID:23209828
- mal2 (kinetochore protein mal2): mal2-1 (amino_acid_mutation, Not assayed or wild type, cell growth assay) PMID:8887647
- rad3 (ATR checkpoint kinase Rad3): rad3-A2217V (amino_acid_mutation, Not assayed or wild type, cell growth assay) PMID:19205745
- rsv1 (DNA-binding transcription repressor Rsv1): rsv1delta (deletion, cell growth assay) PMID:9372444
- cdc27 (DNA polymerase delta subunit Cdc27): cdc27-P11 (amino_acid_mutation, Not assayed or wild type, cell growth assay) PMID:16738311
- dam1 (DASH complex subunit Dam1): dam1delta (deletion, cell growth assay) PMID:16079915
- mcm7 (DNA replication licensing factor Mcm7): mcm7-98 (nucleotide_mutation, Not assayed or wild type, cell growth assay) PMID:11606526
- pre6 (proteasome core particle subunit alpha 4): mts7-1 (unknown, Not assayed or wild type, cell growth assay) PMID:23209828
- orc1 (origin recognition complex subunit Orc1): orp1-4 (unknown, Not assayed or wild type, cell growth assay) PMID:9914167
- cdc23 (MCM-associated protein Mcm10): cdc23-M36 (amino_acid_mutation, Not assayed or wild type, cell growth assay) PMID:11606526
- par1 (serine/threonine protein phosphatase PP2A regulatory subunit B-56 Par1): par1-35 (unknown, Not assayed or wild type, cell growth assay) PMID:11707284; par1delta (deletion, cell growth assay) PMID:11380623; par1delta (deletion, cell growth assay) PMID:10757751
- top2 (DNA topoisomerase II): top2-191 (unknown, Not assayed or wild type, cell growth assay) PMID:25669599
- mac1 (protein Mac1): mac1delta (deletion, cell growth assay) PMID:12206652
- sty1 (mitogen-activated protein kinase Sty1): sty1delta (deletion, cell growth assay) PMID:9450957
- mis4 (adherin Mis4): mis4-C-B (amino_acid_deletion_and_mutation, Not assayed or wild type, cell growth assay) PMID:33176147; mis4-C-A (amino_acid_deletion_and_mutation, Not assayed or wild type, cell growth assay) PMID:33176147
- rad4 (BRCT domain protein Rad4): rad4-A60P (amino_acid_mutation, Knockdown, cell growth assay) PMID:24663817
- rpt2 (proteasome regulatory particle base subunit RPT2): mts2-1 (unknown, Not assayed or wild type, cell growth assay) PMID:23209828
- mrp1 (ncRNA): mrp1-Pt1-9 (nucleotide_mutation, Not assayed or wild type, cell growth assay) PMID:8948095; mrp1-RR90 (partial_nucleotide_deletion, Not assayed or wild type, cell growth assay) PMID:8948095
- wis1 (mitogen-activated protein kinase kinase Wis1): wis1delta (deletion, cell growth assay) PMID:9450957
- kap123 (karyopherin/importin beta family nuclear import signal receptor Kap123): kap123delta (deletion, cell growth assay) PMID:15116432
- sld3 (DNA replication pre-initiation complex subunit Sld3): sld3-10 (amino_acid_mutation, Not assayed or wild type, cell growth assay) PMID:12006645
- cut6 (acetyl-CoA/biotin carboxylase): cut6-621 (unknown, Not assayed or wild type, cell growth assay) PMID:8769419
- ndc80 (protein Ndc80): ndc80-21 (amino_acid_mutation, Not assayed or wild type, cell growth assay) PMID:21256022; ndc80-NH12 (amino_acid_mutation, Not assayed or wild type, cell growth assay) PMID:25472718; ndc80-NH12 (amino_acid_mutation, Not assayed or wild type, cell growth assay) PMID:23427262
- mcm4 (MCM DNA helicase complex subunit Mcm4): cdc21-M68 (unknown, Not assayed or wild type, cell growth assay) PMID:32341083; cdc21-M68 (unknown, Not assayed or wild type, cell growth assay) PMID:9914167; cdc21-M68 (unknown, Not assayed or wild type, cell growth assay) PMID:11606526; 1 more
- cdc6 (DNA-directed DNA polymerase delta Cdc6): cdc6-ts3 (amino_acid_mutation, Not assayed or wild type, cell growth assay) PMID:7700230; cdc6-ts1 (amino_acid_mutation, Not assayed or wild type, cell growth assay) PMID:7700230; cdc6-ts2 (amino_acid_mutation, Not assayed or wild type, cell growth assay) PMID:7700230
- hsp90 (Hsp90 chaperone): hsp90-G84C (amino_acid_mutation, Not assayed or wild type, cell growth assay) PMID:18430926; swo1-21 (amino_acid_mutation, Not assayed or wild type, cell growth assay) PMID:18430926
- mis6 (centromere connector protein mis6): mis6-302 (amino_acid_mutation, Not assayed or wild type, cell growth assay) PMID:23028377
- pfs2 (mRNA cleavage and polyadenylation specificity factor complex, WD repeat protein Pfs2): pfs2-11 (unknown, Not assayed or wild type, cell growth assay) PMID:24945319
- mis12 (MIS12/MIND complex Mis12): mis12-537 (amino_acid_mutation, Not assayed or wild type, cell growth assay) PMID:23028377
- cdc28 (ATP-dependent RNA helicase Cdc28): cdc28-P8 (unknown, Not assayed or wild type, cell growth assay) PMID:8862522
- cut3 (condensin complex SMC subunit Smc4): cut3-S647P (amino_acid_mutation, Not assayed or wild type, cell growth assay) PMID:30914423; cut3-477 (amino_acid_mutation, Not assayed or wild type, cell growth assay) PMID:7957061; cut3-477 (amino_acid_mutation, Not assayed or wild type, cell growth assay) PMID:24945319; 1 more
- drp1 (RINT1 family protein): drp1-654 (amino_acid_mutation, Not assayed or wild type, cell growth assay) PMID:25269894
- rna14 (cleavage and polyadenylation specificity factor complex subunit Rna14): rna14-A394E (amino_acid_mutation, Not assayed or wild type, cell growth assay) PMID:30076928; rna14-11 (amino_acid_mutation, Not assayed or wild type, cell growth assay) PMID:27350684; rna14-11 (amino_acid_mutation, Not assayed or wild type, cell growth assay) PMID:26581324
- kap104 (karyopherin/importin beta family nuclear import signal receptor Kap104): kap104delta (deletion, cell growth assay) PMID:15116432
- cut14 (condensin complex SMC subunit Smc2): cut14-Y1 (amino_acid_mutation, Not assayed or wild type, cell growth assay) PMID:22645654; cut14-L499P (amino_acid_mutation, Not assayed or wild type, cell growth assay) PMID:30914423; cut14-208 (amino_acid_mutation, Not assayed or wild type, cell growth assay) PMID:24945319
- krp1 (kexin): krp1-F425S (amino_acid_mutation, Not assayed or wild type, cell growth assay) PMID:11115118
- rhp6 (ubiquitin-conjugating enzyme E2 2): rhp6-788 (unknown, Not assayed or wild type, cell growth assay) PMID:10224243
- rfc1 (DNA replication factor C complex subunit Rfc1): rfc1-44 (amino_acid_insertion, Not assayed or wild type, cell growth assay) PMID:26368543
- pre3 (proteasome core particle subunit beta 1 Pre3): mts8-1 (disruption, Not assayed or wild type, cell growth assay) PMID:23209828
- pol1 (DNA-directed DNA polymerase alpha catalytic subunit POL1): pol1-ts11 (amino_acid_mutation, Not assayed or wild type, cell growth assay) PMID:9693370; pol1-ts13 (partial_amino_acid_deletion, Not assayed or wild type, cell growth assay) PMID:9693370
- cdc20 (DNA polymerase epsilon catalytic subunit Cdc20): cdc20-P7 (unknown, Not assayed or wild type, cell growth assay) PMID:16738311; cdc20-M10 (unknown, Not assayed or wild type, cell growth assay) PMID:26368543
- crm1 (karyopherin/importin beta family nuclear export signal receptor Crm1): mts10-1 (unknown, Not assayed or wild type, cell growth assay) PMID:23209828
- nuf2 (protein Nuf2): nuf2-2 (unknown, Not assayed or wild type, cell growth assay) PMID:11685532; nuf2-3 (unknown, Not assayed or wild type, cell growth assay) PMID:11685532; nuf2-1 (unknown, Not assayed or wild type, cell growth assay) PMID:11685532; 1 more
- stn1 (telomere cap complex subunit Stn1): stn1-226 (amino_acid_mutation, Not assayed or wild type, cell growth assay) PMID:29774234
- rae1 (nucleoporin Rae1): rae1-167 (unknown, Not assayed or wild type, cell growth assay) PMID:18758733; rae1-1 (amino_acid_mutation, Not assayed or wild type, cell growth assay) PMID:7706287
- spt16 (histone H2A-H2B chaperone, FACT complex subunit Spt16): spt16-17 (unknown, Not assayed or wild type, cell growth assay) PMID:23028377; spt16-18 (unknown, Not assayed or wild type, cell growth assay) PMID:23028377
- mis18 (kinetochore protein Mis18): mis18-818 (amino_acid_mutation, Not assayed or wild type, cell growth assay) PMID:26921242; mis18-818+Y114A (amino_acid_mutation, Not assayed or wild type, cell growth assay) PMID:26921242; mis18-262+pocket (amino_acid_mutation, Not assayed or wild type, cell growth assay) PMID:26921242; 3 more
